Organism: Homo sapiens
Source: ChEA3 tissue library, urinary
Content: genes co-expressed with the factor in samples of this tissue

Co-expressed genes (300):
BEX3, PARK7, NDUFB8, TOMM6, TXNL4A, PSMB1, PCMT1, TTC1, FKBP3, BEX4, COX5A, SNAPIN, NDUFC2, BEX2, PIN4, DNAJC8, TCEAL4, ZNF511, TSR2, TMEM38B, GON7, TBCA, R3HCC1, FUNDC1, SF3B5,
HELT, UBB, SUMO2, MRPL21, BCCIP, NDUFA8, SNRPC, EMC6, ATP6V1G1, PSMA4, NDUFB10, NUDC, MRPL16, PINX1, HIRIP3, GOLGA7, RPL26L1, COPRS, MORF4L1, CHCHD1, ZCRB1, CFDP1, NDUFB9, NDUFAF4, CIAO1,
HINT1, CAMTA1, FUNDC2, NDUFB6, TMEM31, MRPS7, MRPS21, PDCL3, ANAPC11, SPCS2, ISOC1, NIPSNAP2, SNU13, GPN3, NDUFS3, RPL36AL, NDUFC1, NOL7, LSM10, RWDD1, EIF1B, RBM17, AURKAIP1, POLR2G, RNF5,
POLR2F, NDUFS6, GABARAPL2, FAU, LDHB, JAGN1, ZNF830, GTF3C6, ATPAF1, KATNA1, MRPL45, SNRPD2, DPCD, ARL3, DYNLT1, SFT2D1, SNRPA1, SNRPD3, PLAC1, PSMB6, HPRT1, GLOD4, CISD1, TMEM14B, MRPL43,
COX6A1, CCDC140, ANP32A, VPS25, CAMLG, ATP5IF1, ISCA2, TXN2, ABT1, ACP1, MRFAP1, UBE2D2, SMIM10L1, TIMM8B, NDUFAB1, MEA1, C19orf53, TSG101, NT5C3B, CUTA, NAXE, GRB2, C11orf58, COX4I1, NDUFA11,
DRG1, EEF1E1, NOSIP, SUPT4H1, HPF1, ATP6V1G2, TERF2IP, RBX1, ARL16, RPS16, BCAS2, SRP14, SELENOH, TMEM242, HEY2, ERH, NDUFAF3, HNRNPM, GTF2F1, IFTAP, RAMAC, SEC11C, MRPL22, EBAG9, TMEM160,
SLC25A11, PTPMT1, GAP43, RPL27, ATP5MG, TRMT112, SSB, SEC61B, ATP5MC2, TIMM23, LYSET, SVBP, MRPS18B, SNRNP25, XTBD1, RBM22, PPP2R3C, SURF2, PRDX3, TACO1, FMC1-LUC7L2, ATOH1, MRPL13, CIAO2B, RPL5,
WBP11, NEDD8, PSMB5, PDHA1, ABCF1, MED31, TMEM203, RPF1, MRPS24, RPL11, RP11-1134I14.4, TMA7, CHCHD2, DAD1, MTNAP1, EID1, B4GAT1, CBX1, RBM8A, GTF2A2, LCMT1, AK6, NDUFA6, RNASEH2C, YWHAE,
LTAP1, PARL, MRPL12, SARNP, STRAP, SDR39U1, COPS6, COPS3, TSFM, TIMM17B, HNRNPH3, DCTPP1, MIF, ATP5PB, LTV1, TMEM177, UQCC6, CCDC184, PPID, PPIL4, TMEM223, PAK1IP1, ANP32B, NDUFA12, ARHGAP19-SLIT1,
ENO1, MRPL14, HIGD2A, UQCRH, MRPL1, TMEM14C, USP11, METAP2, ATP5MC3, CCDC167, ING3, MRPL51, TIMM22, HSD17B10, TMEM126B, PRDX4, DCTN3, CDC26, NDUFS5, PSMC5, EID2, SNRPB2, CENPS, HDDC2, DPY30,
DYNLL1, SDHAF3, HNRNPH2, LSM3, MCAT, PPM1G, TOMM5, POMP, DNPH1, RTCB, TBCB, COX5B, MRPL57, NSL1, GGPS1, MICOS10, NHP2, SEC63, GADD45GIP1, SUMO1, ELP5, MED19, ATP5MJ, COXFA4, PBDC1,
TAF7, RPL36A, ISL1, NDUFB11, MCRIP2P1, MRPS26, TSPAN3, RPL14, GARIN5A, NFU1, RANGRF, NCBP2AS2, KRT10-AS1, SKA2, COA3, SPINK2, SMIM30, HAND1, SLC25A5, MRM2, XPA, PDXP, CCDC25, FAM162A, ILF2

Transcription factor: TAL2 (TAL bHLH transcription factor 2)
